# Shigella infection pathway

Organism: Homo sapiens
Source: Rat Genome Database Pathway Ontology annotations
Evidence codes: IEA electronic annotation

Shigella, a Gram-negative bacterium that is related to Salmonella and to Escherichia coli, is a disease causing agent in humans and primates. Shigellosis, also known as bacillary dysentery or Marlow syndrome is due to colonization of the intestinal epithelium and the subsequent evasion of the host defense machinery and use of host intracellular pathways by the bacteria.

Genes annotated directly: IEA from KEGG (61):
- ABL1 (ABL proto-oncogene 1, non-receptor tyrosine kinase)
- ACTB (actin beta)
- ACTG1 (actin gamma 1)
- ARPC1A (actin related protein 2/3 complex subunit 1A)
- ARPC1B (actin related protein 2/3 complex subunit 1B)
- ARPC2 (actin related protein 2/3 complex subunit 2)
- ARPC3 (actin related protein 2/3 complex subunit 3)
- ARPC4 (actin related protein 2/3 complex subunit 4)
- ARPC5 (actin related protein 2/3 complex subunit 5)
- ARPC5L (actin related protein 2/3 complex subunit 5 like)
- ATG5 (autophagy related 5)
- BTRC (beta-transducin repeat containing E3 ubiquitin protein ligase)
- CD44 (CD44 molecule (IN blood group))
- CDC42 (cell division cycle 42)
- CHUK (component of inhibitor of nuclear factor kappa B kinase complex)
- CRK (CRK proto-oncogene, adaptor protein)
- CRKL (CRK like proto-oncogene, adaptor protein)
- CSK (C-terminal Src kinase)
- CTTN (cortactin)
- CXCL8 (C-X-C motif chemokine ligand 8)
- DIAPH1 (diaphanous related formin 1)
- DOCK1 (dedicator of cytokinesis 1)
- ELMO1 (engulfment and cell motility 1)
- FBXW11 (F-box and WD repeat domain containing 11)
- HCLS1 (hematopoietic cell-specific Lyn substrate 1)
- IKBKB (inhibitor of nuclear factor kappa B kinase subunit beta)
- IKBKG (inhibitor of nuclear factor kappa B kinase regulatory subunit gamma)
- ITGA5 (integrin subunit alpha 5)
- ITGB1 (integrin subunit beta 1)
- MAD2L2 (mitotic arrest deficient 2 like 2)
- MAPK1 (mitogen-activated protein kinase 1)
- MAPK10 (mitogen-activated protein kinase 10)
- MAPK11 (mitogen-activated protein kinase 11)
- MAPK12 (mitogen-activated protein kinase 12)
- MAPK13 (mitogen-activated protein kinase 13)
- MAPK14 (mitogen-activated protein kinase 14)
- MAPK3 (mitogen-activated protein kinase 3)
- MAPK8 (mitogen-activated protein kinase 8)
- MAPK9 (mitogen-activated protein kinase 9)
- NFKB1 (nuclear factor kappa B subunit 1)
- NFKBIA (NFKB inhibitor alpha)
- NFKBIB (NFKB inhibitor beta)
- NOD1 (nucleotide binding oligomerization domain containing 1)
- NOD2 (nucleotide binding oligomerization domain containing 2)
- PFN1 (profilin 1)
- PFN2 (profilin 2)
- PFN3 (profilin 3)
- PFN4 (profilin family member 4)
- RAC1 (Rac family small GTPase 1)
- RELA (RELA proto-oncogene, NF-kB subunit)
- RHOG (ras homolog family member G)
- RIPK2 (receptor interacting serine/threonine kinase 2)
- ROCK1 (Rho associated coiled-coil containing protein kinase 1)
- ROCK2 (Rho associated coiled-coil containing protein kinase 2)
- U2AF1 (U2 small nuclear RNA auxiliary factor 1)
- UBE2D2 (ubiquitin conjugating enzyme E2 D2)
- VCL (vinculin)
- WAS (WASP actin nucleation promoting factor)
- WASF1 (WASP family member 1)
- WASF2 (WASP family member 2)
- WASL (WASP like actin nucleation promoting factor)

Identifier: PW:0001042
Parent terms: is a infectious disease pathway
